Organism: Gallus gallus
Source: Gene Ontology annotations
Aspect: cellular component
Evidence codes: IEA electronic annotation

Genes annotated directly (2):
- CCNK: part of, IEA
- CDK13: part of, IEA

GO term: cyclin K-CDK13 complex
A protein complex consisting of cyclin Kand cyclin-dependent kinase 13 (CDK13). Cyclins are characterized by periodicity in protein abundance throughout the cell cycle. Cyclin-dependent kinases represent a family of serine/threonine protein kinases that become active upon binding to a cyclin regulatory partner.
Identifier: GO:0002945
Parent terms: is a cyclin-dependent protein kinase holoenzyme complex
